Disease: trichostrongyloidiasis
Species: Homo sapiens
Database: Rat Genome Database disease ontology annotations
Description: A parasitic helminthiasis infectious disease that involves parasitic infection of animals and humans by nematodes of the superfamily Trichostrongyloidea.
Identifier: DOID:1255
Synonyms: trichostrongyloidiases
Parent terms: is a parasitic helminthiasis infectious disease; is a Strongylida Infections
Evidence codes: ISO sequence orthology

Genes annotated directly (1):
- FOXP1 (forkhead box P1): ISO PMID:21698235
